Disease: nonischemic cardiomyopathy
Species: Rattus norvegicus
Database: Rat Genome Database disease ontology annotations
Description: This is a form of cardiomyopathy that is are not related to known coronary artery disease.
Identifier: DOID:9003717
Synonyms: NICM; non-ischemic cardiomyopathy
Parent terms: is a cardiomyopathy
Evidence codes: ISO sequence orthology

Genes annotated directly (10):
- Acad9 (acyl-CoA dehydrogenase family, member 9): ISO from ClinVar PMID:17576681
- Casq2 (calsequestrin 2): ISO from ClinVar PMID:25741868
- Dmd (dystrophin): ISO from ClinVar PMID:25741868
- Fkrp (fukutin related protein): ISO from ClinVar PMID:24139536
- Kcnh2 (potassium voltage-gated channel subfamily H member 2): ISO from ClinVar PMID:20851114
- Lmna (lamin A/C): ISO from ClinVar PMID:23183350
- Lztr1 (leucine zipper like post translational regulator 1): ISO from ClinVar PMID:25741868
- Scn10a (sodium voltage-gated channel alpha subunit 10): ISO from ClinVar PMID:25741868
- Scn5a (sodium voltage-gated channel alpha subunit 5): ISO from ClinVar PMID:25741868
- Ttn (titin): ISO from ClinVar PMID:25741868
